Organism: Homo sapiens
Source: miEAA, NPInter mature

microRNAs (3):
- hsa-miR-3184-3p
- hsa-miR-382-5p
- hsa-miR-423-5p

microRNA set: NONHSAG021024
